Organism: Mus musculus
Source: Alliance of Genome Resources disease annotations
Evidence codes: IEA electronic annotation

Associated genes (1):
- Ntn1 (netrin 1): implicated via orthology, IEA based on NTN1 (Hsa)

Disease: mirror movements 4
A congenital mirror movement disorder that has material basis in heterozygous mutation in the NTN1 gene on chromosome 17p13.
Identifier: DOID:0070638
Synonyms: MRMV4
Parent terms: is a autosomal dominant disease; is a congenital mirror movement disorder; is a Dyskinesias
